Organism: Homo sapiens
Source: Orphanet rare diseases and associated genes

Associated genes (2):
- KRAS (KRas proto-oncogene, GTPase): candidate gene tested, (not yet assessed) PMID:26970110
- FGFR1 (fibroblast growth factor receptor 1): disease-causing somatic mutation(s), PMID:26942290

Disease: Encephalocraniocutaneous lipomatosis
A rare, genetic skin disease characterized by the ocular, cutaneous, and central nervous system anomalies. Typical clinical features include a well-demarcated hairless fatty nevus on the scalp, benign ocular tumors, and central nervous system lipomas, leading sometimes to seizures, spasticity, and intellectual disability. Nevus psiloliparus, focal dermal hypo- or aplasia, eyelid skin tags, colobomas, abnormal intracranial vessels, hemispheric atrophy, porencephalic cyst, and hydrocephalus have also been associated.
Identifier: ORPHA:2396
Parent terms: is a Genetic skin tumor or hamartoma; is a Genetic subcutaneous tissue disorder; is a Subcutaneous tissue disease
